Organism: Macaca mulatta
Source: Gene Ontology annotations
Aspect: biological process
Evidence codes: IBA biological aspect of ancestor; IEA electronic annotation; ISS sequence or structural similarity

Genes annotated directly (6):
- ARK2C (arkadia (RNF111) C-terminal like ring finger ubiquitin ligase 2C): involved in, IBA
- CRB2 (crumbs cell polarity complex component 2): involved in, IEA; ISS (has input UniProtKB:P21275)
- ELAPOR2 (endosome-lysosome associated apoptosis and autophagy regulator family member 2): involved in, IBA; IEA
- KCP (kielin cysteine rich BMP regulator): involved in, IBA
- NGLY1 (N-glycanase 1): involved in, IBA
- SULF1 (sulfatase 1): involved in, ISS; IEA

Genes annotated directly: involved in, IEA (19):
- ENG (endoglin)
- SOX11 (SRY-box transcription factor 11)
- NOTCH1 (notch receptor 1)
- UBE2O (ubiquitin conjugating enzyme E2 O)
- CDH5 (cadherin 5)
- CCN1 (cellular communication network factor 1)
- KDR (kinase insert domain receptor)
- NUMA1 (nuclear mitotic apparatus protein 1)
- SCUBE3 (signal peptide, CUB domain and EGF like domain containing 3)
- ILK (integrin linked kinase)
- FBXL15 (F-box and leucine rich repeat protein 15)
- GDF2 (growth differentiation factor 2)
- FOXD1 (forkhead box D1)
- SMAD2 (SMAD family member 2)
- ZNF423 (zinc finger protein 423)
- ACVRL1 (activin A receptor like type 1)
- GDF5 (growth differentiation factor 5)
- RBPJ (recombination signal binding protein for immunoglobulin kappa J region)
- BMP4 (bone morphogenetic protein 4)

GO term: positive regulation of BMP signaling pathway
Any process that activates or increases the frequency, rate or extent of BMP signaling pathway activity.
Identifier: GO:0030513
Synonyms: positive regulation of BMP signalling pathway; positive regulation of bone morphogenetic protein signaling pathway; positive regulation of bone morphogenetic protein signalling pathway; up regulation of BMP signaling pathway; up-regulation of BMP signaling pathway; upregulation of BMP signaling pathway
Parent terms: is a regulation of BMP signaling pathway; is a positive regulation of transmembrane receptor protein serine/threonine kinase signaling pathway
Regulates: positively regulates BMP signaling pathway
